Transcription factor: YAP1 (Yes1 associated transcriptional regulator) (part 1 of 2)
Species: Homo sapiens
Database: TFLink, small- and large-scale evidence

Targets (6473):
A4GALT, AAGAB, AAK1, AAMP, AAR2, AARSD1, AASDH, AASDHPPT, AATF, ABAT, ABCA1, ABCA5, ABCA7, ABCB8, ABCB9, ABCC10, ABCC5, ABCD3, ABCD4, ABCF2, ABHD10, ABHD11, ABHD12, ABHD13, ABHD14A-ACY1,
ABHD14B, ABHD17B, ABHD17C, ABHD3, ABHD6, ABHD8, ABI1, ABI2, ABITRAM, ABL1, ABL2, ABLIM3, ABR, ABRAXAS1, ABRAXAS2, ABTB2, ACAA1, ACACA, ACAD11, ACADSB, ACADVL, ACAT1, ACAT2, ACBD5, ACBD6,
ACCS, ACD, ACIN1, ACKR2, ACLY, ACMSD, ACOT13, ACOT6, ACOT7, ACOT8, ACOT9, ACOX1, ACOX3, ACP1, ACP2, ACSF2, ACSL3, ACSL6, ACSM1, ACSS2, ACTB, ACTG1, ACTMAP, ACTN1, ACTN3,
ACTN4, ACTR10, ACTR2, ACTR3, ACTR3C, ACTR5, ACTR6, ACTR8, ACVR1, ACVR1C, ACVR2A, ACY1, ACYP2, ADA, ADAM10, ADAM17, ADAM19, ADAM8, ADAMTS3, ADAMTS7, ADAMTSL4, ADAMTSL5, ADAP1, ADAP2, ADAR,
ADAT1, ADAT2, ADCK1, ADCK2, ADCY6, ADD1, ADGRA3, ADGRE2, ADGRE5, ADGRF3, ADGRG6, ADGRL4, ADGRV1, ADIPOQ, ADIPOR1, ADISSP, ADM, ADNP, ADO, ADORA1, ADORA2A, ADPRM, ADPRS, ADRM1, ADSL,
ADSS2, AEBP2, AEN, AFDN, AFF1, AFG1L, AFG2A, AFG3L2, AFMID, AGAP3, AGBL2, AGBL5, AGFG2, AGGF1, AGK, AGL, AGPAT1, AGPAT5, AGPS, AGTPBP1, AGTR1, AHCTF1, AHCY, AHDC1, AHR,
AHRR, AHSA1, AHSA2P, AIDA, AIG1, AIMP2, AIP, AJUBA, AK1, AK2, AK4, AK6, AK7, AK9, AKAP10, AKAP12, AKAP3, AKAP6, AKAP7, AKAP8, AKAP8L, AKIRIN1, AKR1A1, AKR1C3, AKR1D1,
AKT1S1, AKT3, AKTIP, ALAD, ALAS1, ALDH16A1, ALDH1B1, ALDH3A2, ALDOA, ALG1, ALG10B, ALG11, ALG13, ALG14, ALG2, ALG3, ALG5, ALG8, ALG9, ALKBH1, ALKBH3, ALKBH4, ALKBH6, ALKBH7, ALKBH8,
ALOXE3, ALPK1, ALPL, ALS2, ALYREF, AMACR, AMBRA1, AMDHD1, AMMECR1, AMMECR1L, AMN1, AMOTL2, AMZ2, ANAPC11, ANAPC13, ANAPC16, ANAPC2, ANAPC4, ANAPC5, ANAPC7, ANG, ANGEL1, ANGEL2, ANGPTL4, ANGPTL6,
ANK3, ANKFY1, ANKMY2, ANKRD1, ANKRD11, ANKRD13A, ANKRD13B, ANKRD13C-DT, ANKRD13D, ANKRD16, ANKRD17, ANKRD2, ANKRD24, ANKRD27, ANKRD33B, ANKRD35, ANKRD36, ANKRD36C, ANKRD37, ANKRD40, ANKRD42, ANKRD44, ANKRD46, ANKRD9, ANKS1A,
ANKS3, ANKS6, ANKUB1, ANKZF1, ANLN, ANO10, ANO6, ANO8, ANTXR2, ANXA11, ANXA2, ANXA4, ANXA6, ANXA9, AOPEP, AOX1, AP1G1, AP1M1, AP2A1, AP2M1, AP2S1, AP3B2, AP3D1, AP3M2, AP3S2,
AP4B1, AP4E1, AP4M1, AP4S1, AP5M1, AP5S1, AP5Z1, APAF1, APBA1, APBA3, APBB2, APC2, APEH, APEX1, APH1A, APH1B, API5, APIP, APLF, APLP2, APMAP, APOBEC3C, APOBEC3D, APOL2, APOM,
APOOL, APPBP2, APPL1, APRT, APTX, AQP11, AQP5, AQR, ARAP1, ARAP3, ARB2A, AREG, AREL1, ARF1, ARF3, ARF5, ARF6, ARFGAP2, ARFIP1, ARFIP2, ARFRP1, ARG2, ARHGAP1, ARHGAP17, ARHGAP19,
ARHGAP21, ARHGAP24, ARHGAP26, ARHGAP31, ARHGAP32, ARHGAP33, ARHGAP40, ARHGAP42, ARHGAP5, ARHGDIA, ARHGDIG, ARHGEF1, ARHGEF10, ARHGEF12, ARHGEF25, ARHGEF28, ARHGEF3, ARHGEF39, ARHGEF7, ARID1A, ARID1B, ARID2, ARID3A, ARID4A, ARIH2,
ARL1, ARL13B, ARL14, ARL14EP, ARL16, ARL3, ARL4A, ARL6, ARL6IP1, ARL6IP4, ARL6IP6, ARL8B, ARMC10, ARMC2, ARMC5, ARMC6, ARMC7, ARMC9, ARMH1, ARMH3, ARMH4, ARPC1B, ARPC3, ARPC4, ARPC4-TTLL3,
ARPC5L, ARRB2, ARRDC1, ARRDC2, ARRDC3, ARSB, ARSK, ARTN, ARV1, ARVCF, AS3MT, ASAH1, ASAP1, ASAP2, ASB1, ASB13, ASB3, ASB6, ASCC1, ASCL2, ASDURF, ASF1B, ASH1L, ASH2L, ASIC2,
ASNS, ASNSD1, ASPH, ASPHD2, ASTE1, ASXL1, ATAD1, ATAD2, ATAD2B, ATAD3B, ATAD5, ATF1, ATF3, ATF5, ATF6, ATF6B, ATG10, ATG13, ATG14, ATG16L1, ATG3, ATG4A, ATG4B, ATG4C, ATG5,
ATG9A, ATIC, ATL3, ATOSA, ATP10D, ATP13A1, ATP13A2, ATP13A3, ATP13A4, ATP1A3, ATP1B3, ATP23, ATP2A1, ATP2B1, ATP2C1, ATP5F1A, ATP5F1B, ATP5F1C, ATP5F1E, ATP5MC1, ATP5MC2, ATP5ME, ATP5MF, ATP5MF-PTCD1, ATP5MG,
ATP5MK, ATP6AP1, ATP6V0A1, ATP6V0D1, ATP6V0E1, ATP6V1A, ATP6V1D, ATP6V1G1, ATP6V1H, ATP7B, ATP8B2, ATP8B3, ATP8B4, ATPAF1, ATPAF2, ATPSCKMT, ATRAID, ATRIP, ATRN, ATRNL1, ATXN1, ATXN10, ATXN2, ATXN2L, ATXN3,
ATXN7, ATXN7L1, ATXN7L3, AUNIP, AUP1, AURKA, AURKB, AVPI1, AXDND1, AXIN1, AXIN2, AZIN2, B3GALNT1, B3GALNT2, B3GALT6, B3GAT1, B4GALNT1, B4GALT3, B4GALT4, B4GALT5, B4GAT1, B9D1, B9D2, BABAM1, BACH1,
BACH2, BAG2, BAG4, BAG5, BAG6, BAHCC1, BAIAP2, BANF1, BANP, BATF, BATF3, BAX, BAZ1B, BAZ2A, BBLN, BBOF1, BBS1, BBS10, BBS4, BBX, BCAM, BCAR3, BCAS3, BCAS4, BCAT2,
BCCIP, BCL11A, BCL2L1, BCL2L11, BCL2L12, BCL6, BCL7B, BCL7C, BCL9, BCO1, BCO2, BDH1, BDNF, BECN1, BEND3, BEND6, BET1, BHLHE40, BICC1, BICD2, BICDL1, BICRA, BICRAL, BIN1, BIRC2,
BIRC3, BIRC5, BIRC7, BIVM, BKGD, BLOC1S1, BLOC1S2, BLOC1S3, BLOC1S4, BLOC1S5, BLOC1S5-TXNDC5, BLOC1S6, BLTP1, BLVRA, BMAL2, BMI1, BMP2K, BMPER, BMPR1A, BMPR2, BMS1, BNC1, BNIP2, BNIP3L, BOC,
BOD1, BOD1L1, BOLA1, BOP1, BORA, BORCS5, BORCS7, BORCS7-ASMT, BORCS8, BPNT2, BPTF, BRAP, BRCA1, BRCA2, BRD1, BRD10, BRD2, BRD4, BRD8, BRD9, BRF1, BRF2, BRI3, BRICD5, BRIP1,
BRME1, BRMS1, BRMS1L, BROX, BRPF1, BRSK1, BRWD1, BSCL2, BSDC1, BSN, BST2, BTAF1, BTBD19, BTBD3, BTBD9, BTD, BTK, BTRC, BUB1B, BUB3, BUD13, BUD23, BUD31, BYSL, BZW1,
BZW2, C10orf143, C10orf67, C11orf71, C11orf98, C12orf43, C12orf60, C12orf76, C15orf61, C17orf100, C17orf58, C17orf75, C18orf21, C19orf12, C19orf25, C19orf33, C19orf38, C19orf44, C19orf53, C19orf73, C1orf122, C1orf159, C1orf167, C1orf174, C1orf198,
C1orf232, C1orf35, C1orf52, C1QBP, C1RL, C20orf96, C2CD2, C2CD2L, C2CD3, C2CD5, C2orf15, C2orf42, C2orf68, C2orf76, C2orf81, C2orf92, C3orf38, C3orf52, C4BPB, C4orf33, C4orf36, C4orf46, C5AR1, C5orf22, C6orf132,
C6orf52, C6orf62, C6orf89, C7orf25, C8orf33, C8orf44, C8orf58, C8orf76, C9, C9orf43, C9orf78, C9orf85, CA12, CA13, CA2, CAAP1, CAB39L, CABIN1, CABLES2, CABP1, CACFD1, CACNA2D4, CACNB1, CACNB3, CACNG4,
CACTIN, CACUL1, CAGE1, CALCOCO1, CALCOCO2, CALD1, CALHM6, CALM1, CALM2, CALM3, CALR, CALR3, CALU, CAMK2D, CAMK2N2, CAMKK1, CAMKK2, CAMKMT, CAMSAP1, CAMSAP2, CAMTA1, CAMTA2, CANX, CAP1, CAPN10,
CAPN15, CAPN2, CAPN7, CAPNS1, CAPRIN1, CAPRIN2, CAPS2, CAPZA1, CAPZA2, CAPZB, CARD8, CARHSP1, CARMIL1, CARS2, CASC3, CASD1, CASP7, CAST, CASTOR3P, CASZ1, CATSPERD, CATSPERE, CAVIN1, CAVIN2, CBL,
CBLL1, CBLN3, CBX3, CBX4, CBX7, CBY1, CC2D1A, CC2D2B, CCAR2, CCDC102B, CCDC107, CCDC112, CCDC12, CCDC121, CCDC122, CCDC124, CCDC125, CCDC126, CCDC127, CCDC13, CCDC136, CCDC137, CCDC138, CCDC142, CCDC148,
CCDC150, CCDC157, CCDC159, CCDC163, CCDC167, CCDC171, CCDC174, CCDC175, CCDC184, CCDC22, CCDC24, CCDC28A, CCDC28A-AS1, CCDC34, CCDC38, CCDC43, CCDC57, CCDC59, CCDC69, CCDC7, CCDC77, CCDC78, CCDC82, CCDC85C, CCDC86,
CCDC87, CCDC88A, CCDC88C, CCDC9, CCDC90B, CCDC91, CCDC92, CCDC97, CCHCR1, CCKBR, CCN1, CCN2, CCN3, CCN5, CCNB1IP1, CCNB2, CCNC, CCND1, CCND3, CCNDBP1, CCNG1, CCNG2, CCNH, CCNI, CCNO,
CCNYL1, CCPG1, CCS, CCSAP, CCSER1, CCT2, CCT3, CCT4, CCT5, CCT6A, CCT6B, CCT8, CD109, CD151, CD164, CD24, CD274, CD2AP, CD2BP2, CD300A, CD320, CD46, CD55, CD68, CD72,
CD8A, CD99, CDADC1, CDC123, CDC14B, CDC20, CDC23, CDC25A, CDC25B, CDC34, CDC37L1, CDC42EP3, CDC42SE1, CDC45, CDC50A, CDC5L, CDC6, CDC7, CDC73, CDCA2, CDCA3, CDCA4, CDCA5, CDCA7L, CDCA8,
CDH2, CDH24, CDH26, CDH3, CDHR3, CDIN1, CDIP1, CDIPT, CDK11A, CDK11B, CDK12, CDK14, CDK16, CDK18, CDK19, CDK20, CDK2AP2, CDK5RAP1, CDK5RAP2, CDK5RAP3, CDK7, CDK8, CDK9, CDKL5, CDKN1B,
CDKN1C, CDKN2AIP, CDKN2C, CDKN2D, CDKN3, CDR2, CDS1, CDX2, CEBPB, CEBPZ, CELF1, CELSR3, CEMIP, CEMIP2, CEMP1, CENATAC, CENPA, CENPC, CENPE, CENPF, CENPH, CENPI, CENPK, CENPL, CENPM,
CENPP, CENPQ, CENPS, CENPT, CENPU, CEP104, CEP120, CEP131, CEP135, CEP15, CEP152, CEP164, CEP170B, CEP19, CEP192, CEP20, CEP250, CEP290, CEP350, CEP41, CEP44, CEP63, CEP68, CEP70, CEP72,
CEP76, CEP78, CEP83, CEP85, CEP95, CEP97, CERKL, CES2, CETN3, CFAP119, CFAP20, CFAP206, CFAP20DC, CFAP210, CFAP298, CFAP298-TCP10L, CFAP300, CFAP418, CFAP54, CFAP57, CFAP61, CFAP69, CFAP70, CFAP96, CFAP97D1,
CFL1, CFLAR, CGB7, CGGBP1, CGRRF1, CHAC1, CHAF1A, CHCHD1, CHCHD2, CHCHD3, CHCHD4, CHCHD5, CHCHD7, CHCT1, CHD2, CHD8, CHD9, CHEK2, CHERP, CHFR, CHKA, CHKB, CHKB-CPT1B, CHLSN, CHML,
CHMP1A, CHMP1B, CHMP2A, CHMP4A, CHMP4B, CHN1, CHN2, CHP1, CHPT1, CHRAC1, CHRD, CHRNA1, CHST10, CHST12, CHST15, CHST2, CHSY1, CHTF18, CIAO1, CIAO2B, CIAO3, CIAPIN1, CIART, CIB4, CIC,
CILK1, CIMAP1B, CINP, CIPC, CIRSR, CISD3, CIT, CITED2, CIZ1, CKAP2, CKAP2L, CKAP5, CKS1B, CLASP1, CLASP2, CLASRP, CLBA1, CLCF1, CLCN3, CLCN6, CLCN7, CLDN1, CLDN16, CLDN6, CLDND1,
CLEC16A, CLEC2L, CLGN, CLIC1, CLIC3, CLIC5, CLIP1, CLIP3, CLIP4, CLK1, CLK2, CLN3, CLN6, CLN8, CLNK, CLNS1A, CLP1, CLPB, CLPTM1, CLPTM1L, CLPX, CLSPN, CLSTN1, CLTA, CLTC,
CLU, CMC1, CMC2, CMIP, CMPK1, CMSS1, CMTM3, CMTM6, CMTR1, CMTR2, CNBD2, CNBP, CNDP2, CNGA1, CNIH3, CNIH4, CNN2, CNNM2, CNNM3, CNNM4, CNOT11, CNOT12, CNOT2, CNOT4, CNOT6L,
CNOT7, CNOT9, CNPY2, CNPY4, CNST, CNTD1, CNTROB, COA1, COA3, COA4, COA5, COA6, COA7, COA8, COASY, COBLL1, COG2, COG3, COG5, COG7, COG8, COL11A1, COL12A1, COL7A1, COL9A3,
COLGALT1, COMMD1, COMMD10, COMMD2, COMMD6, COMMD8, COMMD9, COMTD1, COP1, COPB2, COPE, COPG1, COPS2, COPS3, COPS4, COPS5, COPS6, COPS7A, COPS7B, COPS8, COPS9, COQ10B, COQ4, COQ5, COQ7,
COQ8A, COQ8B, COQ9, CORO1C, CORO7, COTL1, COX10, COX11, COX15, COX16, COX19, COX20, COX5A, COX5B, COX6A1, COX6C, COX7A2L, COX7C, COX8A, COXFA4, COXFA4L3, CPA4, CPE, CPEB3, CPEB4,
CPLANE2, CPM, CPNE1, CPQ, CPSF1, CPSF2, CPSF3, CPSF7, CPT1A, CPTP, CPVL, CRACD, CRACDL, CRACR2A, CRADD, CRAT, CRB2, CRBN, CRCP, CREB1, CREB3L1, CREB3L2, CREB3L4, CREBL2, CREBRF,
CREBZF, CRELD1, CREM, CRIP2, CRIPAK, CRIPT, CRISPLD2, CRK, CRLS1, CRNKL1, CRPPA, CRTAP, CRY1, CRYGC, CS, CSAD, CSE1L, CSF2, CSF2RB, CSGALNACT2, CSK, CSKMT, CSNK1D, CSNK1E, CSNK1G1,
CSNK1G2, CSNK1G3, CSPP1, CSRNP1, CSRNP2, CSRP2, CST6, CSTF1, CSTF2T, CSTPP1, CT62, CTBP2, CTCF, CTDNEP1, CTDP1, CTDSP1, CTDSP2, CTDSPL, CTH, CTNNBIP1, CTNS, CTPS1, CTR9, CTSA, CTSC,
CTSH, CTSL, CTSV, CTTN, CTTNBP2, CTTNBP2NL, CTU1, CUEDC2, CUL3, CUL7, CUL9, CUTA, CUTC, CWC15, CWC25, CWC27, CWF19L1, CXCR4, CXXC1, CYB561, CYB561D1, CYB561D2, CYB5A, CYB5B, CYB5D1,
CYB5D2, CYB5R1, CYB5R3, CYB5R4, CYB5R5, CYBRD1, CYCS, CYFIP1, CYP20A1, CYP2R1, CYP2U1, CYP39A1, CYP46A1, CYP4V2, CYREN, CYRIB, CYSTM1, CYTH1, CZIB, DAB2, DAB2IP, DACT1, DAD1, DAG1, DAGLB,
DALRD3, DAND5, DAP3, DAPK3, DAW1, DAZAP2, DBF4, DBF4B, DBI, DBNL, DBP, DBT, DCAF1, DCAF11, DCAF13, DCAF16, DCAF17, DCAF4, DCAF6, DCAF7, DCAKD, DCBLD1, DCLK2, DCLRE1A, DCLRE1B,
DCP1A, DCP1B, DCPH1, DCTD, DCTN4, DCTN5, DCTN6, DCTPP1, DCUN1D1, DCUN1D2, DCUN1D4, DCXR, DDAH1, DDAH2, DDB1, DDB2, DDHD2, DDI2, DDIAS, DDOST, DDR1, DDRGK1, DDX17, DDX18, DDX19A,
DDX19B, DDX23, DDX24, DDX27, DDX39A, DDX39B, DDX3X, DDX41, DDX42, DDX46, DDX47, DDX49, DDX5, DDX50, DDX52, DDX54, DDX55, DDX56, DDX59, DDX6, DEAF1, DECR1, DECR2, DEDD, DEDD2,
DEGS1, DELE1, DENND11, DENND1A, DENND1B, DENND2B, DENND2C, DENND2D, DENND3, DENND4A, DENND4B, DENND5B, DENND6A, DENND6B, DENR, DEPDC1, DEPDC1B, DEPDC7, DERA, DERL2, DESI1, DESI2, DET1, DEXI, DFFA,
DFFB, DGAT1, DGCR6L, DGCR8, DGKA, DGKH, DGKQ, DGLUCY, DHCR7, DHDDS, DHFR, DHFR2, DHODH, DHRS1, DHRS12, DHRS13, DHRS2, DHRS7, DHTKD1, DHX16, DHX29, DHX30, DHX36, DHX8, DIABLO,
DICER1, DIDO1, DIMT1, DIO2, DIP2A, DIPK1A, DIPK2A, DIS3L, DISC1, DIXDC1, DKC1, DKFZp434P228, DKK1, DKKL1, DLAT, DLC1, DLD, DLEU1, DLG4, DLGAP5, DLL1, DLST, DLX1, DLX4, DMAC2L,
DMAP1, DMKN, DMRT1, DMTF1, DMXL1, DNAAF1, DNAAF10, DNAAF11, DNAAF19, DNAAF3, DNAAF5, DNAAF8, DNAAF9, DNAH11, DNAH14, DNAI1, DNAI4, DNAI7, DNAJA2, DNAJA3, DNAJB11, DNAJB2, DNAJB4, DNAJB5, DNAJB6,
DNAJC10, DNAJC14, DNAJC17, DNAJC18, DNAJC19, DNAJC2, DNAJC24, DNAJC25, DNAJC25-GNG10, DNAJC28, DNAJC4, DNAJC6, DNAL1, DNASE1, DNLZ, DNM1, DNM1L, DNM2, DNMBP, DNMT3A, DNPEP, DNPH1, DNTTIP2, DOCK1, DOCK4,
DOCK6, DOCK9, DOHH, DOK1, DOK7, DOLK, DOLPP1, DONSON, DOP1A, DOT1L, DPCD, DPF1, DPF3, DPH2, DPH6, DPH7, DPP8, DPP9, DPY19L2, DPY19L4, DPY30, DPYSL2, DPYSL3, DRAM1, DRC1,
DRC3, DRC4, DRC8, DRC9, DRG2, DROSHA, DSCC1, DSG2, DSP, DST, DSTYK, DTD2, DTNA, DTWD1, DTWD2, DTX3L, DTX4, DUS1L, DUS3L, DUS4L, DUSP1, DUSP11, DUSP18, DUSP3, DUSP4,
DUSP6, DUSP7, DVL3, DYNC1I2, DYNC1LI1, DYNC2H1, DYNC2I1, DYNC2I2, DYNLRB1, DYNLT2B, DYNLT4, DYRK1A, DYRK1B, DYRK3, DYRK4, DYSF, DZANK1, DZIP1L, E2F1, E2F3, E2F4, E2F6, E2F7, E4F1, EAF1,
EARS2, EBNA1BP2, ECD, ECE1, ECE2, ECH1, ECHDC2, ECI1, ECSIT, ECT2, EDC4, EDEM1, EDEM2, EDN1, EDN2, EDRF1, EEA1, EED, EEF1A1, EEF1A2, EEF1AKMT2, EEF1AKMT3, EEF1AKMT4, EEF1AKMT4-ECE2, EEF1D,
EEF1E1, EEF1E1-BLOC1S5, EEF2, EEF2KMT, EEFSEC, EEIG1, EFCAB7, EFEMP2, EFHB, EFHD1, EFHD2, EFNA3, EFNA5, EFNB1, EFNB2, EFNB3, EFTUD2, EGLN2, EGLN3, EGR2, EGR3, EHBP1, EHD1, EHD2, EHMT1,
EI24, EID1, EID2B, EIF1AD, EIF1B, EIF2AK3, EIF2AK4, EIF2B1, EIF2B2, EIF2B3, EIF2B4, EIF2B5, EIF2D, EIF2S1, EIF2S2, EIF3B, EIF3D, EIF3F, EIF3G, EIF3H, EIF3K, EIF3M, EIF4A2, EIF4A3, EIF4B,
EIF4EBP1, EIF4EBP2, EIF4ENIF1, EIF4G2, EIF4G3, EIF5B, EIPR1, ELAC2, ELAPOR1, ELAVL1, ELF1, ELF3, ELK4, ELMOD1, ELMOD2, ELMOD3, ELOC, ELOF1, ELOVL1, ELOVL5, ELOVL6, ELOVL7, ELP1, ELP2, ELP3,
ELP4, ELP5, ELP6, EMC1, EMC2, EMC3, EMC4, EMC6, EMC7, EMC8, EMC9, EMG1, EML1, EML2, EML3, EML4, EML6, EMP1, EMSY, ENAH, ENC1, ENDOD1, ENKUR, ENO2, ENO4,
ENOPH1, ENPP3, ENSA, ENTPD6, ENTR1, ENTREP1, ENTREP3, ENY2, EOLA2, EOMES, EP300, EPAS1, EPB41, EPB41L1, EPB41L2, EPB41L4A, EPB41L4B, EPC2, EPHA2, EPHA6, EPHX1, EPHX2, EPN2, EPOR, EPRS1,
EPS15L1, EPS8, EPS8L1, ERAL1, ERBB2, ERBB3, ERC1, ERC2, ERCC1, ERCC2, ERCC3, ERCC6, ERCC6L2, EREG, ERF, ERG28, ERGIC2, ERH, ERI2, ERICH6, ERLEC1, ERLIN2, ERLN, ERMAP, ERO1B,
ERP27, ERP29, ERP44, ERVK3-1, ESCO2, ESF1, ESR2, ESRRA, ESYT2, ESYT3, ETF1, ETFA, ETFB, ETFDH, ETFRF1, ETNK1, ETV4, EVA1A, EVX1, EWSR1, EXD1, EXD2, EXD3, EXO1, EXO5,
EXOC1, EXOC2, EXOC3, EXOC4, EXOC5, EXOC7, EXOG, EXOSC1, EXOSC3, EXOSC4, EXOSC6, EXOSC7, EXOSC8, EXOSC9, EXT2, EXTL2, EXTL3, EZH2, F11R, F13A1, F2R, F2RL1, F2RL2, F8, FAABTP,
FAAP20, FAAP24, FABP3, FADS3, FAF1, FAF2, FAHD1, FAHD2A, FAM111A, FAM114A1, FAM114A2, FAM117B, FAM120A, FAM120AOS, FAM120C, FAM131A, FAM133B, FAM13A, FAM13B, FAM13C, FAM149B1, FAM161A, FAM161B, FAM162A, FAM168A,
FAM174B, FAM174C, FAM184A, FAM186A, FAM187A, FAM193A, FAM204A, FAM216A, FAM219B, FAM221A, FAM221B, FAM222B, FAM227A, FAM227B, FAM228B, FAM234A, FAM43A, FAM47E, FAM76A, FAM81A, FAM8A1, FAN1, FANCA, FANCC, FANCD2,
FANCE, FANCG, FANCI, FANCL, FANCM, FAS, FASTKD1, FASTKD2, FASTKD4, FASTKD5, FAT1, FBF1, FBL, FBN1, FBXL12, FBXL13, FBXL17, FBXL18, FBXL19, FBXL2, FBXL5, FBXL6, FBXL8, FBXL9P, FBXO15,
FBXO2, FBXO21, FBXO22, FBXO28, FBXO34, FBXO38, FBXO41, FBXO44, FBXO46, FBXO48, FBXO5, FBXO7, FBXO8, FBXW5, FBXW7, FBXW8, FBXW9, FCF1, FCHO2, FCHSD1, FCHSD2, FCSK, FDFT1, FDX1, FDX2,
FDXR, FER, FERMT3, FERRY3, FGB, FGD3, FGF1, FGF11, FGFR2, FGFR4, FGFRL1, FGGY, FH, FIBP, FIG4, FIGNL1, FIP1L1, FIRRM, FIS1, FITM2, FIZ1, FKBP10, FKBP11, FKBP14, FKBP15,
FKBP2, FKBP4, FKBP7, FKBP8, FKBP9, FKRP, FKTN, FLCN, FLII, FLNA, FLNC, FLOT1, FLT1, FLYWCH1, FLYWCH2, FMC1, FMN1, FMO5, FNBP4, FNDC3A, FNDC3B, FNDC4, FNTA, FNTB, FOXD1,
FOXF1, FOXG1, FOXI3, FOXJ2, FOXJ3, FOXM1, FOXN3, FOXO6, FOXP1, FOXRED2, FPGS, FPGT, FRA10AC1, FRAS1, FRAT1, FRAT2, FREM2, FRG1, FRMD4A, FRMD4B, FRMD8, FRS2, FRYL, FSAF1, FSCN1,
FSIP1, FSTL4, FSTL5, FTCDNL1, FTSJ3, FUBP1, FUBP3, FUCA1, FUOM, FUZ, FXN, FXYD5, FYCO1, FYN, FYRD1, FYTTD1, FZD1, FZD2, FZD4, G2E3, G3BP1, G3BP2, G6PC3, G6PD, GAB1,
GAB2, GABARAP, GABBR1, GABPB1, GABPB2, GADD45A, GADD45GIP1, GALK1, GALK2, GALM, GALNS, GALNT10, GALNT4, GALNT7, GALT, GAN, GANC, GAPDH, GARIN2, GARNL3, GARRE1, GARS1, GART, GAS2, GAS2L1,
GATB, GATC, GATD1, GBA1, GCA, GCC2, GCDH, GCFC2, GCH1, GCHFR, GCN1, GCNT2, GDAP2, GDF15, GDF5, GDPD3, GDPD5, GDPGP1, GEM, GEMIN2, GEMIN5, GEMIN6, GEMIN7, GET1, GFAP,
GFI1, GFM1, GFM2, GFOD1, GFOD2, GFPT2, GFRA1, GFUS, GGA2, GGA3, GGCX, GGN, GGNBP2, GGTLC1, GGTLC2, GHDC, GID4, GID8, GIN1, GINS1, GINS2, GINS3, GIPC1, GIPC2, GIT2,
GK5, GLA, GLB1, GLB1L, GLCCI1, GLDC, GLI1, GLI3, GLI4, GLIPR1L1, GLMN, GLMP, GLOD4, GLRX, GLRX5, GLS, GLT8D1, GLT8D2, GLTP, GLUD1, GLYCTK, GLYR1, GM2A, GMEB2, GMFB,
GMIP, GMNC, GMPPA, GMPPB, GNA11, GNA12, GNA13, GNAI1, GNAL, GNAQ, GNAS, GNB1, GNB1L, GNB2, GNB5, GNL2, GNL3L, GNPDA1, GOLGA1, GOLGA2, GOLGA3, GOLGA5, GOLGA8B, GOLGB1, GOLM2,
GON4L, GOPC, GORASP2, GOSR1, GOSR2, GOT1, GOT2, GPA33, GPAA1, GPALPP1, GPAM, GPAT3, GPAT4, GPATCH11, GPATCH3, GPATCH4, GPBP1L1, GPC1, GPD1L, GPER1, GPHN, GPHRA, GPN1, GPN2, GPN3,
GPNMB, GPR137, GPR155, GPR162, GPR176, GPR19, GPR21, GPR39, GPR63, GPR85, GPRIN1, GPRIN3, GPSM2, GPSM3, GPT2, GPX1, GPX4, GPX8, GRAMD1A, GRAMD1B, GRB2, GREB1, GRHL1, GRHPR, GRK4,
GRK6, GRM5, GRN, GRPEL2, GRSF1, GRWD1, GSAP, GSDMA, GSDMD, GSDME, GSE1, GSG1, GSK3A, GSK3B, GSN, GSPT1, GSR, GSTA4, GSTCD, GSTM3, GSTM4, GSTO1, GSTP1, GSTZ1, GSX2,
GTF2E1, GTF2F1, GTF2F2, GTF2H3, GTF2H5, GTF2I, GTF2IRD1, GTF3C1, GTF3C2, GTF3C3, GTF3C5, GTF3C6, GTPBP2, GTPBP3, GTPBP4, GUCA2A, GUCD1, GUSB, GYG1, GYPC, H1-1, H1-2, H2AC11, H2AC20, H2AC21,
H2AZ1, H2AZ2, H2BC11, H2BC15, H2BC21, H2BC3, H2BC4, H2BC5, H3-3A, H3C1, H4C1, HABP2, HACD1, HACD3, HACE1, HACL1, HACL2, HADH, HAGH, HAGHL, HAPSTR1, HARBI1, HARS1, HARS2, HASPIN,
HAUS3, HAUS4, HAUS5, HAX1, HBP1, HCFC2, HCN3, HCST, HDAC1, HDAC10, HDAC11, HDAC2, HDAC4, HDAC5, HDAC7, HDAC8, HDGF, HDHD2, HDHD5, HDIP1, HDX, HEATR3, HEATR5A, HEATR5B, HEBP1,
HEBP2, HECTD1, HECTD3, HELB, HELLS, HELQ, HELZ2, HEMK1, HEMK2, HERC1, HERC3, HERC4, HERC6, HERPUD1, HERPUD2, HESX1, HEXD, HEXIM1, HEXIM2, HEY1, HGH1, HGS, HHAT, HHIP, HIBCH,
HIF1A, HIGD1A, HIGD2B, HIKESHI, HILPDA, HIP1, HIP1R, HIPK1, HIPK3, HIRIP3, HIVEP1, HJURP, HJV, HK1, HK2, HLA-DPA1, HLA-F, HM13, HMBOX1, HMBS, HMCN1, HMG20A, HMGA1, HMGB1, HMGB2,
HMGB3, HMGCR, HMGCS1, HMGN1, HMGN2, HMGN4, HMGXB4, HMMR, HNRNPA0, HNRNPA1, HNRNPAB, HNRNPC, HNRNPD, HNRNPDL, HNRNPH1, HNRNPH2, HNRNPK, HNRNPL, HNRNPUL1, HNRNPUL2, HNRNPUL2-BSCL2, HOGA1, HOMER2, HOMER3, HOMEZ,
HOOK1, HOOK2, HOXA10, HOXA5, HOXA7, HOXB6, HOXD1, HOXD8, HPCAL1, HPDL, HPS1, HPS3, HRAS, HRCT1, HRH1, HROB, HS1BP3, HS2ST1, HS3ST3B1, HS6ST2, HSCB, HSD11B1L, HSD17B11, HSD17B12, HSD17B14,
HSD17B4, HSD17B6, HSD17B8, HSDL1, HSDL2, HSF1, HSP90AA1, HSPA4, HSPA4L, HSPA5, HSPA6, HSPA9, HSPB6, HSPBAP1, HSPBP1, HSPE1, HSPE1-MOB4, HTATIP2, HTD2, HTRA2, HUS1, HYCC1, HYCC2, HYKK, HYOU1,
IAH1, IARS1, IBA57, ICA1, ICA1L, ICE2, ID1, ID2, ID3, IDE, IDH1, IDH3B, IDH3G, IDI1, IDNK, IER3IP1, IER5, IFFO2, IFI27L1, IFI30, IFNAR1, IFNAR2, IFRD1, IFRD2, IFT122,
IFT20, IFT25, IFT27, IFT38, IFT43, IFT46, IFT52, IFT56, IFT57, IFT70A, IFT70B, IFT74, IFT80, IFT88, IFTAP, IGF1R, IGF2BP2, IGFL4, IGFLR1, IGHMBP2, IGSF8, IK, IKBIP, IKBKB, IKBKG,
IKZF4, IKZF5, IL15, IL15RA, IL17RD, IL18R1, IL1R1, IL1RAP, IL31RA, IL4I1, IL5, IL5RA, IL6R, IL6ST, ILF2, ILF3, ILK, ILRUN, IMMP1L, IMMT, IMP4, IMPA1, IMPACT, IMPDH2, INAFM1,
INAFM2, INAVA, INCA1, INF2, ING1, INHA, INHBA, INIP, INKA1, INKA2, INO80B, INO80B-WBP1, INO80C, INO80E, INPP5A, INPP5B, INPP5J, INPPL1, INSM2, INTS1, INTS11, INTS13, INTS14, INTS2, INTS4,
INTS5, INTS6, INTS8, INTS9, INVS, IP6K1, IP6K2, IPO11, IPO13, IPO4, IPO8, IQANK1, IQCH, IQCK, IQCN, IQGAP1, IQGAP2, IQGAP3, IQSEC1, IQUB, IRAK1, IRAK2, IRAK4, IREB2, IRF1,
IRF2, IRF2BP2, IRF3, IRF7, IRF9, IRGQ, ISCA1, ISCU, ISG20, ISG20L2, ISOC2, IST1, ISY1, ITCH, ITFG1, ITGA2, ITGA3, ITGA4, ITGA7, ITGAE, ITGB1, ITGB1BP1, ITGB2, ITGB3BP, ITGB4,
ITGB5, ITGB8, ITGBL1, ITK, ITM2C, ITPA, ITPK1, ITPKB, ITPKC, ITPR1, ITPR2, ITPR3, ITPRID2, ITPRIP, ITSN1, IVD, IWS1, IZUMO1, IZUMO4, JADE1, JADE2, JADE3, JAKMIP2, JAM2, JARID2,
JDP2, JKAMP, JMJD1C, JMJD4, JMJD7, JMJD8, JOSD1, JOSD2, JPH2, JPT1, JRK, JRKL, JSRP1, JTB, KANK1, KANK2, KANK3, KANSL1, KANSL1L, KANSL2, KANSL3, KAT14, KAT5, KAT6A, KAT6B,
KAT8, KATNAL1, KATNAL2, KATNB1, KATNBL1, KATNIP, KAZALD1, KAZN, KBTBD3, KBTBD4, KBTBD6, KBTBD7, KCNB1, KCNH4, KCNIP2, KCNJ5, KCNK5, KCNQ2, KCTD10, KCTD11, KCTD16, KCTD17, KCTD2, KCTD20, KCTD21,
KCTD3, KCTD5, KCTD7, KCTD9, KDELR1, KDM1A, KDM1B, KDM2A, KDM2B, KDM3A, KDM4A, KDM4D, KDM5A, KDM6B, KDM7A, KDM8, KDSR, KEAP1, KHDRBS1, KHK, KHSRP, KIAA0319L, KIAA0586, KIAA0753, KIAA1143,
KIAA1191, KIAA1217, KIAA1328, KIAA1671, KIAA1958, KIF11, KIF13B, KIF14, KIF15, KIF16B, KIF18A, KIF18B, KIF1C, KIF20A, KIF20B, KIF22, KIF26A, KIF2A, KIF2C, KIF3A, KIF3C, KIF4A, KIF6, KIF9, KIFAP3,
KIFBP, KIFC2, KIFC3, KIN, KITLG, KLC1, KLC4, KLF10, KLF13, KLF16, KLF4, KLHDC1, KLHDC10, KLHDC2, KLHDC3, KLHDC4, KLHDC7A, KLHDC9, KLHL17, KLHL18, KLHL20, KLHL23, KLHL24, KLHL27, KLHL28,
KLHL35, KLHL42, KLHL5, KLHL8, KLK10, KLK8, KMT2A, KMT2B, KMT2D, KMT2E, KMT5B, KMT5C, KNOP1, KNSTRN, KNTC1, KPNA2, KPNA4, KPNA6, KPTN, KRABD3, KRABD4, KRABD5, KRI1, KRR1, KRT13,
KRT18, KRT19, KRT26, KRT4, KRT7, KRT8, KRT80, KRT82, KRT86, KRTAP3-1, KRTAP4-6, KRTCAP2, KSR1, KTN1, KXD1, KY, KYAT1, KYAT3, L1CAM, L3MBTL2, LACC1, LACTB, LAMA3, LAMB1, LAMB2,
LAMC1, LAMP1, LAMTOR2, LAMTOR3, LAMTOR4, LANCL2, LAP3, LARP4, LARP4B, LARS1, LARS2, LAS1L, LAT2, LATS1, LATS2, LCA5, LCA5L, LCE3E, LCLAT1, LCMT1, LCN12, LCN2, LCORL, LDAF1, LDAH,
LDHA, LDHB, LDLRAD3, LEKR1, LEMD2, LEO1, LETM2, LETMD1, LFNG, LGALS8, LGALSL, LGMN, LHX1, LIAS, LIFR, LIG1, LIG4, LIMA1, LIMK2, LIMS1, LIN7B, LINS1, LIPE, LMAN2, LMAN2L,
LMBR1L, LMCD1, LMF2, LMNA, LMNB1, LMNTD2, LMO4, LMO7, LNP1, LNPEP, LNPK, LOC730098, LONP1, LONRF1, LOXL3, LOXL4, LPAR2, LPCAT1, LPCAT3, LPCAT4, LPGAT1, LPIN1, LPIN2, LPIN3, LPP,
LPXN, LRAT, LRBA, LRCH3, LRCH4, LRFN3, LRIG2, LRMDA, LRP1, LRP12, LRP2BP, LRP3, LRP6, LRPAP1, LRPPRC, LRR1, LRRC14, LRRC15, LRRC20, LRRC27, LRRC28, LRRC34, LRRC37A3, LRRC4, LRRC40,
LRRC41, LRRC42, LRRC46, LRRC49, LRRC59, LRRC61, LRRC73, LRRC74B, LRRC8A, LRRC8C, LRRC8D, LRRIQ3, LRRK2, LRWD1, LSG1, LSM14A, LSM2, LSM5, LSR, LTA4H, LTBP1, LTBP3, LTBP4, LTBR, LTO1,
LTV1, LUC7L, LUC7L2, LUC7L3, LURAP1, LUZP2, LY6G5C, LY6K, LYAR, LYN, LYPD6B, LYPLA1, LYPLA2, LYPLAL1, LYRM4, LYRM7, LYSET, LYSMD1, LYST, LZIC, LZTFL1, LZTR1, LZTS1, LZTS2, MAB21L4,
MACROD2, MAD2L1BP, MADD, MAEA, MAF1, MAFA, MAFB, MAFG, MAFK, MAGEF1, MAGI1, MAGI3, MAGOH, MAIP1, MAJIN, MAK16, MALSU1, MALT1, MAMDC4, MAML1, MAN1A1, MAN2A2, MAN2C1, MANBAL, MANSC1,
MAP1A, MAP1LC3A, MAP2K1, MAP2K2, MAP2K7, MAP3K10, MAP3K11, MAP3K12, MAP3K13, MAP3K2, MAP3K3, MAP3K4, MAP3K5, MAP3K6, MAP3K7, MAP3K8, MAP3K9, MAP4K1, MAP4K2, MAP6D1, MAP7D1, MAP7D3, MAPK11, MAPK14, MAPK1IP1L,
MAPK7, MAPK8IP3, MAPK9, MAPKAP1, MAPKAPK5, MAPKBP1, MAPRE2, MARCHF10, MARCHF4, MARCHF6, MARCHF8, MARF1, MARK4, MARS1, MARS2, MARVELD3, MASTL, MATCAP1, MATCAP2, MATN3, MAU2, MBD1, MBD4, MBD5, MBD6,
MBNL1, MBOAT2, MBTD1, MBTPS1, MBTPS2, MCAM, MCAT, MCC, MCCC1, MCCC2, MCEE, MCM10, MCM2, MCM3AP, MCM4, MCM5, MCM7, MCM9, MCMBP, MCOLN1, MCOLN2, MCPH1, MCRIP2, MCTP1, MCU,
MDC1, MDFIC, MDH1, MDH1B, MDH2, MDM4, MDP1, ME2, MEA1, MEAF6, MECOM, MECP2, MECR, MED1, MED11, MED13, MED14, MED15, MED17, MED18, MED19, MED20, MED21, MED22, MED23,
MED25, MED26, MED29, MED30, MED31, MED9, MEF2B, MEF2C, MEGF6, MEGF8, MEGF9, MEI1, MEIS2, MELTF, MEMO1, MEN1, MEPCE, MEPE, MESD, METAP1, METAP1D, METAP2, METRN, METRNL, METTL1,
METTL13, METTL16, METTL17, METTL18, METTL21A, METTL25, METTL25B, METTL26, METTL2B, METTL4, METTL5, METTL6, METTL8, MEX3B, MEX3C, MFAP1, MFAP3, MFAP3L, MFN1, MFSD1, MFSD11, MFSD12, MFSD2B, MFSD8, MGAT1,
MGAT4B, MGLL, MGME1, MGST3, MIB1, MICALL1, MICB, MICOS13, MICU2, MICU3, MIDN, MIEF2, MIEN1, MIER1, MIF, MIF4GD, MIGA1, MIGA2, MIMS1, MINDY1, MINDY3, MINK1, MINPP1, MIOS, MIPEP,
MIPOL1, MIR9-1HG, MIS12, MIS18BP1, MISFA, MISO1, MISP3, MITD1, MITF, MIX23, MKNK1, MKNK2, MKRN1, MKRN2, MKRN3, MLEC, MLF1, MLF2, MLH1, MLLT10, MLLT6, MLST8, MMAB, MMACHC, MME,
MMP19, MMP24OS, MMP25, MMS19, MMS22L, MMUT, MN1, MNAT1, MND1, MNMIP1, MNS1, MNT, MOB1A, MOB1B, MOB3A, MOB3C, MOB4, MOCOS, MOCS1, MOK, MON1A, MORF4L1, MORN2, MOSMO, MOSPD3,
MOV10L1, MOXD1, MPDU1, MPG, MPHOSPH10, MPHOSPH9, MPI, MPLKIP, MPP2, MPP4, MPPE1, MPV17, MPZL3, MRAS, MRFAP1, MRM1, MRM2, MRM3, MRNIP, MROH1, MROH6, MROH8, MRPL1, MRPL10, MRPL11,
MRPL12, MRPL15, MRPL16, MRPL17, MRPL18, MRPL19, MRPL2, MRPL20, MRPL21, MRPL28, MRPL3, MRPL30, MRPL33, MRPL34, MRPL37, MRPL39, MRPL4, MRPL41, MRPL42, MRPL43, MRPL44, MRPL46, MRPL47, MRPL48, MRPL50,
MRPL51, MRPL52, MRPL53, MRPL55, MRPL57, MRPL58, MRPL9, MRPS11, MRPS12, MRPS15, MRPS16, MRPS17, MRPS18C, MRPS22, MRPS23, MRPS24, MRPS25, MRPS26, MRPS27, MRPS28, MRPS30, MRPS31, MRPS34, MRPS35, MRPS5,
MRPS7, MRPS9, MRS2, MRTFA, MRTO4, MSANTD4, MSH2, MSH3, MSH5, MSH6, MSL1, MSL3, MSLN, MSMO1, MSR1, MSRB1, MSRB3, MST1, MT-CO1, MT-CYB, MT-ND2, MT2A, MTA3, MTARC2, MTBP,
MTCH1, MTERF1, MTERF2, MTERF3, MTERF4, MTF1, MTF2, MTFR1L, MTFR2, MTG2, MTHFD1, MTHFD2L, MTHFR, MTIF2, MTMR11, MTMR12, MTMR4, MTMR9, MTNAP1, MTO1, MTOR, MTR, MTREX, MTRFR, MTSS1
